CL-40
Homo sapiens, Enrichr library DepMap WG CRISPR Screens Broad CellLines 2019

Set type: genes whose CRISPR knockout reduces the fitness of a cancer cell line
Resource: https://depmap.org/

Genes (355):
AAAS ABHD17A ABT1 ACD ACLY ADAT3 AKR7A3 ALX3 ANKRD17 APC ARHGAP11B ARHGEF7 ARID2 ARMC6 ASPM ATE1 ATF1 ATG101 ATG9A ATMIN ATP1B3 ATP2B1 ATP5MC1 ATP5MG ATP6V0D1
ATXN10 B3GNT4 BCCIP BCL9L BET1 BIRC6 BOD1L1 BRMS1 C11orf65 C19orf67 CABP4 CAPN15 CAPN5 CASTOR3P CCDC12 CCDC144A CCNC CCSAP CDH1 CDK10 CDK12 CDK4 CENPL CEP68 CEPT1
CHD8 CHKA CIT CIZ1 CKAP2L CNEP1R1 COA5 COG5 COMMD8 COP1 COX10 COX18 CR1L CS CSDE1 CTBP2 CTC1 CTNNB1 CWC25 CYRIB DAXX DDX39B DHX35 DIAPH3 DNAJB6
DNAJC13 DNMT1 DPH2 DTD2 DYRK2 EAF1 ECT2L EDDM3B EDRF1 EEF1E1 EFR3A EGFL8 EGLN2 EIF3J ELMO2 ELP4 ENKD1 ENSA EPC1 ESRRA FABP5 FAM219A FANCA FBP1 FBXL14
FBXO7 FGFR1OP2 FKBP4 FOXL2NB FOXN4 FOXRED1 GABPB1 GARIN1A GOLGA6B GOLGA6L10 GPATCH1 GPHRA GRK2 GSTP1 GTF2I GTF3C3 GZMH H1-4 H2AC14 H2BC10 H3C1 H4C12 HABP4 HEATR3 HEATR4
HES7 HLA-E HMGA2 HMGN1 HNRNPA1L2 HOXA13 HOXA9 HOXD11 HSPA1A HSPB9 HYCC2 IBA57 IER3 INO80B IRF2BP2 IRS2 ISG15 ITGA4 KCNK12 KCTD21 KHDC1 KIF20A KIF20B KIF22 KIF2C
KLHL40 KRAS KRT17 KRT31 KRTAP10-1 KRTAP10-11 KRTAP4-7 KRTAP9-4 LARP4 LCE2A LEMD2 LENG1 LIN52 LLGL2 LRRC45 LRRC71 LSM10 LYPLA2 MANSC1 MBD6 MCRS1 MED24 MED31 MIMS1 MOB3C
MPP3 MRPS28 MT2A MTRNR2L1 MUS81 MYB MYBPHL MZB1 MZT2A NAA40 NAGLU NDUFA10 NDUFA5 NDUFA9 NDUFAF2 NDUFB3 NDUFB5 NDUFB9 NDUFS1 NDUFS4 NDUFV1 NEU2 NOSIP NPIPB5 NPM3
NSMCE4A NSRP1 NUP37 NUP58 NXT1 OBSL1 OGA OR3A3 OR4A47 OR4B1 OR4N4 OR7E24 OSBP OTP OVGP1 PBRM1 PEBP1 PEX1 PEX14 PGM5 PHC1 PHF23 PHOSPHO1 PI4KB PIK3CA
PLEKHM1 PMS2 POLE3 POM121C POMP PPME1 PPP1R14B PRAMEF17 PRAMEF5 PRCC PRODH2 PRR7 PRUNE1 PTMA PUM1 PXN RAB10 RAB26 RAC3 RAD51B RBM12 RBM18 REXO2 RFFL RGPD2
RHEB RMND5A RNH1 RPRD2 RRAGC RTKN SACK1D SAP130 SCAND1 SCN3B SH3BP1 SIVA1 SKI SLBP SLC16A3 SLC25A28 SLC26A11 SLC35E2A SLC38A2 SLX9 SMAD7 SMARCA4 SMURF1 SNRPA SNRPB2
SOX10 SOX9 SP1 SP2 SPCS1 SPDYE1 SPRING1 SREBF1 SSB STK39 STX4 STXBP3 SUDS3 SYNCRIP TADA1 TAF12 TAF1A TBC1D23 TBC1D31 TBL1XR1 TCF7L2 TEFM TEPSIN TEX38 TIGD1
TIPRL TMEM115 TMEM127 TMEM240 TMEM72 TMEM80 TMEM82 TNS2 TOX4 TPM3 TPM4 TRAF4 TRIM48 TRIM49C TSC22D2 TTC7A TUBB4B TULP1 TWF1 UBA6 UBE2F UBE2K UBE2Q1 UBE2Z UCHL5
UNC119B UPF3A USE1 USP18 USP19 USP2 VPS37C VPS54 VPS72 VTI1B WAPL WBP1L WDR48 WDR59 WHAMM XPOT YAP1 YPEL1 YWHAE YWHAZ ZBTB7A ZC3H4 ZFTRAF1 ZNF133 ZNF335
ZNF442 ZNF445 ZNF629 ZNF705A ZNHIT1
